RPL23AP42 (Homo sapiens): relations recorded in curated interaction databases

RPL23AP42 interacts with FN1 (BioGRID) [PMID 19738201].